Organism: Homo sapiens
Source: Alliance of Genome Resources disease annotations
Evidence codes: IAGP association of genotype and phenotype

Associated genes (1):
- SCNM1 (sodium channel modifier 1): implicated, IAGP

Disease: orofaciodigital syndrome XIX
An orofaciodigital syndrome that is characterized by tongue nodules; dental anomalies including congenital absence or abnormal shape of incisors; narrow, high-arched or cleft palate; retrognathia; and digital anomalies that has material basis in homozygous mutation in the SCNM1 gene on chromosome 1q21.
Identifier: DOID:0060960
Synonyms: OFD19; OFDS XIX; ORAL-FACIAL-DIGITAL SYNDROME, TYPE XIX; OROFACIODIGITAL SYNDROME 19
Parent terms: is a autosomal recessive disease; is a orofaciodigital syndrome
